Organism: Mus musculus
Source: TFLink, small- and large-scale evidence

Targets (3):
Igf1, Ccn5, Myc

Transcription factor: Htatip2 (HIV-1 Tat interactive protein 2)
